# MTMR1

Organism: Homo sapiens
Source: Enrichr library BioPlex 2017
Set type: proteins that physically interact with the named protein or belong to its complex
Resource: http://bioplex.hms.harvard.edu/

Genes (13):
TRIM10, LIPC, RPGR, LRRC4C, HAVCR2, GMNN, SELE, SKAP1, PIP4K2A, TMEM52B, PSMC2, RAB6B, EFNB2
